HAD Asp-based protein phosphatases
Homo sapiens, HGNC gene groups

The HAD phosphatase family are named after the bacterial enzyme haloacid dehydrogenase and employ an Asp-based catalytic mechanism. This family represents HAD Asp-based protein phosphatases. References: PMID:22607316, PMID:17318227.

Identifier: HGNC group 702
Parent terms: subgroup of Protein phosphatases; subgroup of HAD Asp-based phosphatases
Child terms with annotated genes: CTD family phosphatases (8); EYA transcriptional coactivator and phosphatases (EYA) (4)

Members (2):
- MDP1 (magnesium dependent phosphatase 1)
- PDXP (pyridoxal phosphatase)

Further genes annotated to more specific terms (12):
CTDNEP1, CTDP1, CTDSP1, CTDSP2, CTDSPL, CTDSPL2, EYA1, EYA2, EYA3, EYA4, TIMM50, UBLCP1
